Organism: Schizosaccharomyces pombe
Source: Gene Ontology annotations
Aspect: biological process
Evidence codes: IMP mutant phenotype

Genes annotated directly (5):
- ctp1 (CtIP family endonuclease): involved in, IMP PMID:18378696
- mre11 (Mre11 nuclease): involved in, IMP PMID:15238514
- rad50 (DNA repair protein Rad50): involved in, IMP PMID:15238514
- rad51 (RecA family recombinase RAD51): involved in, IMP PMID:15238514
- sfr1 (DNA recombination mediator Sfr1): involved in, IMP PMID:18769921

GO term: double-strand break repair involved in meiotic recombination
The repair of double-strand breaks in DNA via homologous and nonhomologous mechanisms to reform a continuous DNA helix that contributes to reciprocal meiotic recombination.
Identifier: GO:1990918
Parent terms: is a double-strand break repair; is a meiotic cell cycle process; part of reciprocal meiotic recombination
